Kinase: RAF1 (Raf-1 proto-oncogene, serine/threonine kinase)
Species: Homo sapiens
Database: KEA3, PhosphoNetworks.rawKSI library
Content: substrates found on protein microarrays (PhosphoNetworks)

Substrates (53):
KHDRBS2, HLCS, CSDE1, CSRP3, CSRP1, PLG, ASAP3, PPIE, TBC1D10B, OTUD7B, ASPSCR1, L3MBTL3, NDUFB4, CHGB, HCLS1, MYRF, RXRG, ZYX, NAP1L1, LIG1, ZNF428, XRCC1, WDR45B, PHAX, NCBP2,
SRXN1, PRKAG3, EXOSC7, CSTF2T, EIF2AK2, SSX2, AIRE, PPP1R8, PRDX1, SNRNP70, EZH1, TIMM23, TOX, EIF4H, MTA1, CKM, LRRFIP1, ZNF221, RSBN1, TBX20, RBM17, EIF4B, SARS1, TERF2IP, NEUROD1,
UBXN1, BFAR, SOX10
